Compound: PD227648
Species: Homo sapiens
Database: Probes & Drugs

Targets (8):
- AMPC: biochemical pActivity 4.55
- HPGD (15-hydroxyprostaglandin dehydrogenase): biochemical pActivity 4.45
- HSD17B10 (hydroxysteroid 17-beta dehydrogenase 10): biochemical pActivity 4.5
- MAPT (microtubule associated protein tau): biochemical pActivity 4.75
- NPC1 (NPC intracellular cholesterol transporter 1): biochemical pActivity 6.1
- RAB9A (RAB9A, member RAS oncogene family): biochemical pActivity 5.95
- RXFP1 (relaxin family peptide receptor 1): biochemical pActivity 4.4
- SMN1 (survival of motor neuron 1, telomeric): biochemical pActivity 5.25
